GO term: CCR4-NOT complex binding
Species: Dictyostelium discoideum
Database: Gene Ontology annotations
Description: Binding to a CCR4-NOT complex.
Identifier: GO:1905762
Parent terms: is a protein-containing complex binding
Aspect: molecular function
Evidence codes: IBA biological aspect of ancestor

Genes annotated directly (1):
- DDB_G0269710 (hypothetical protein): enables, IBA
